Organism: Homo sapiens
Source: ChEA3 tissue library, liver
Content: genes co-expressed with the factor in samples of this tissue

Co-expressed genes (300):
CH17-8C20.4, STIP1, PSMD3, TSSK5P, NOP2, CYCSP6, ARHGAP39, TPD52L2, SNRPCP1, ZMYND19, UPF1, DDX23, NPLOC4, HNRNPM, FTSJ3, U2AF2, GALR2, ABCF1, HMGXB3, EIF3B, GCN1, CIZ1, PWP2, TRIM28, RABL6,
ATAD3B, PTBP1, BAG6, TCOF1, ARFGAP1, ADRM1, PRRC2A, AMTN, HNRNPAB, ATP13A1, RP11-428O23.1, NDOR1, SENP3, ENTR1, ACIN1, MSTO2P, CCDC137, CSNK1D, VARS1, DHX16, ADAM11, DDX49, AE000658.25, FOXK2, NACC1,
USP5, LHX5, NOC2L, DDX51, SNAPC4, NELFB, TWNK, LAS1L, ZNF707, YKT6, MYBBP1A, PELP1, MYPN, UBA1, CRYBA2, SNRNP200, ANAPC2, SPINDOC, SF3A1, NSUN2, SEC24C, RPL8, SRRT, RAB35, DHX37,
KIAA0319, PHF23, CACTIN, KRT81, DAZAP1, CHERP, GRIN2D, CDK5R2, DHX30, TMEM250, KHSRP, CANX, GSC2, DMRTA2, RBM10, LARP1, SEC16A, RRP1B, PRPF6, CCT7, PRPF8, EIF4G1, AP3D1, NUP188, SLC39A7,
TRMT1, KHDC3L, DVL3, NOXRED1, AIFM2, SAFB, QRFP, AC013268.3, JADE2, EHMT2, PDXK, FAM241B, MOGS, SPINK6, SURF6, SCAF1, FOXM1, POLR3A, PSMD11, PRKCSH, NONO, SETD1A, RPL39P36, RAD51L3-RFFL, GNG13,
TLX3, IRAK1, TRIM27, ATAD3A, KRT7, TBC1D10B, SEC61A1, CDK11B, RP11-546B8.6, RSPH4A, CAD, PGAM1P7, SH3GL1, CDKN2A, POLR2A, SUPT5H, YTHDF1, MAEA, RRP1, SBF1, GMEB2, NMT1, ELAC2, CBX2, DND1,
NMNAT2, GBX2, HCFC1, PIAS4, FAM50A, QSOX2, KDM5C, SGTA, CNOT3, CALR, LONP1, TRAF2, CTB-50L17.10, SMPD4, ILF3, AP5Z1, SAPCD2, DIO2, BARHL1, ABCF2, RECQL4, YBX1, MNX1, PCNX3, PSAP,
FXR2, ALYREF, MAP2K2, ATXN2L, TAF4, AKAP17A, CIR1P2, CDK16, GNL1, LSM14B, TMEM201, SRM, XRCC3, NCOA5, PPP1R26, BYSL, PLXNA1, UBQLN4, KCND1, OTUD5, CCT6A, NOL6, SRP68, TOP3B, GPRIN1,
DRC11L, CASC3, WDR55, TEAD4, ATP2A2, CEP170B, KREMEN2, RIMS4, MGAT5B, MTA1, PDCD11, BRPF1, NLGN3, DHX38, NHLH1, PRPF19, SCRIB, AC024937.6, ZNF384, DNAJC5, RRP9, PGAM5, GDF1, MRFAP1, CITED1,
HOXC5, HSPE1P12, RANBP3, KIF7, PSMC3IP, TRIM11, MAP3K10, GPR156, SMYD5, KLC2, PRRC2B, CDC25B, TRMT61A, SLC52A2, PPM1G, GSK3A, RP11-752G15.4, HEXIM1, TLE5, UTP14A, YJEFN3, NUCLEOLIN, RANGAP1, PSMD2, ISL2,
GRIPAP1, SHISAL1, HS6ST2, RP11-57A19.4, APC2, MSTO1, LDHB, HSP90AB1, NCOR2, PLCB3, EFTUD2, REXO4, PKN3, MARK2P9, L1CAM, RP11-666O2.4, MAPK12, CTB-147N14.4, CD2BP2, DOHH, C8orf33, AVPR2, HNRNPL, ARF3, RRP12,
MAP3K9, ITPR3, GRIN2C, GNAS, RP11-1223D19.6, AL590763.5, GGA3, DPPA2, VN1R81P, WDR4, ZBTB9, FBXL6, HSD17B1P1, FARSA, INTS1, SF3B2, LMNB2, SAMD4B, SMARCA4, HARS1, EHMT1, CHRNA9, PLOD3, CENPB, SLC35A2

Transcription factor: FOXD4L3 (forkhead box D4 like 3)
